MT-ND6 (Homo sapiens): relations recorded in curated interaction databases

MT-ND6 interacts with ACAD9 (IntAct/BioGRID) [PMID 24344204]; CLEC4A (BioGRID) [PMID 33961781]; NDUFAF3 (IntAct/BioGRID) [PMID 24344204]; NDUFS3 (IntAct/BioGRID) [PMID 18485875, 24344204]; NDUFS5 (IntAct/BioGRID) [PMID 24344204]; SHANK3 (IntAct/BioGRID) [PMID 21653829]; YME1L1 (BioGRID) [PMID 22262461].
MT-ND6 is affected by FAD (IntAct) [PMID 14681455, 16756485, 16828051, 24344204, 30030361]; FMN(3-) (IntAct) [PMID 14681455, 16756485, 16828051, 24344204, 30030361]; Fe2S2 iron-sulfur cluster (IntAct) [PMID 14681455, 16756485, 16828051, 24344204, 30030361]; Fe4S4 iron-sulfur cluster (IntAct) [PMID 14681455, 16756485, 16828051, 24344204, 30030361]; iron-sulfur cluster (IntAct) [PMID 14681455, 16756485, 16828051, 24344204, 30030361].
MT-ND6 is in a complex with MT-ND1 (IntAct/CORUM) [PMID 12611891, 14681455, 15317750, 16756485, 16828051, 24344204 and 1 more]; MT-ND2 (IntAct/CORUM) [PMID 12611891, 14681455, 15317750, 16756485, 16828051, 24344204 and 1 more]; MT-ND3 (IntAct/CORUM) [PMID 12611891, 14681455, 15317750, 16756485, 16828051, 24344204 and 1 more]; MT-ND4 (IntAct) [PMID 14681455, 16756485, 16828051, 24344204, 30030361]; MT-ND4L (IntAct/CORUM) [PMID 12611891, 14681455, 15317750, 16756485, 16828051, 24344204 and 1 more]; MT-ND5 (IntAct/CORUM) [PMID 12611891, 14681455, 16756485, 16828051, 24344204, 30030361]; NDUFA1 (IntAct/CORUM) [PMID 12611891, 14681455, 15317750, 16756485, 16828051, 24344204 and 1 more]; NDUFA10 (IntAct/CORUM) [PMID 12611891, 14681455, 15317750, 16756485, 16828051, 24344204 and 1 more]; NDUFA11 (IntAct/CORUM) [PMID 12611891, 14681455, 16756485, 16828051, 24344204, 30030361]; NDUFA12 (IntAct/CORUM) [PMID 12611891, 14681455, 16756485, 16828051, 24344204, 30030361]; NDUFA13 (IntAct/CORUM) [PMID 12611891, 14681455, 16756485, 16828051, 24344204, 30030361]; NDUFA2 (IntAct/CORUM) [PMID 12611891, 14681455, 16756485, 16828051, 24344204, 30030361]; NDUFA3 (IntAct/CORUM) [PMID 12611891, 14681455, 15317750, 16756485, 16828051, 24344204 and 1 more]; NDUFA4 (CORUM) [PMID 12611891]; NDUFA5 (IntAct/CORUM) [PMID 12611891, 14681455, 16756485, 16828051, 24344204, 30030361]; NDUFA6 (IntAct/CORUM) [PMID 12611891, 14681455, 15317750, 16756485, 16828051, 24344204 and 1 more]; NDUFA7 (IntAct/CORUM) [PMID 12611891, 14681455, 16756485, 16828051, 24344204, 30030361]; NDUFA8 (IntAct/CORUM) [PMID 12611891, 14681455, 15317750, 16756485, 16828051, 24344204 and 1 more]; NDUFA9 (IntAct/CORUM) [PMID 12611891, 14681455, 15317750, 16756485, 16828051, 24344204 and 1 more]; NDUFAB1 (IntAct/CORUM) [PMID 12611891, 14681455, 16756485, 16828051, 24344204, 30030361]; NDUFB1 (IntAct/CORUM) [PMID 12611891, 14681455, 16756485, 16828051, 24344204, 30030361]; NDUFB10 (IntAct/CORUM) [PMID 12611891, 14681455, 16756485, 16828051, 24344204, 30030361]; NDUFB11 (IntAct/CORUM) [PMID 12611891, 14681455, 16756485, 16828051, 24344204, 30030361]; NDUFB2 (IntAct/CORUM) [PMID 12611891, 14681455, 16756485, 16828051, 24344204, 30030361]; NDUFB3 (IntAct/CORUM) [PMID 12611891, 14681455, 16756485, 16828051, 24344204, 30030361].
MT-ND6 is in a complex with NDUFB4 (IntAct/CORUM) [PMID 12611891, 14681455, 16756485, 16828051, 24344204, 30030361]; NDUFB5 (IntAct/CORUM) [PMID 12611891, 14681455, 16756485, 16828051, 24344204, 30030361]; NDUFB6 (IntAct/CORUM) [PMID 12611891, 14681455, 16756485, 16828051, 24344204, 30030361]; NDUFB7 (IntAct/CORUM) [PMID 12611891, 14681455, 16756485, 16828051, 24344204, 30030361]; NDUFB8 (IntAct/CORUM) [PMID 12611891, 14681455, 16756485, 16828051, 24344204, 30030361]; NDUFB9 (IntAct/CORUM) [PMID 12611891, 14681455, 16756485, 16828051, 24344204, 30030361]; NDUFC1 (IntAct/CORUM) [PMID 12611891, 14681455, 15317750, 16756485, 16828051, 24344204 and 1 more]; NDUFC2 (IntAct/CORUM) [PMID 12611891, 14681455, 16756485, 16828051, 24344204, 30030361]; NDUFS1 (IntAct/CORUM) [PMID 12611891, 14681455, 16756485, 16828051, 24344204, 30030361]; NDUFS2 (IntAct/CORUM) [PMID 12611891, 14681455, 16756485, 16828051, 24344204, 30030361]; NDUFS3 (IntAct/CORUM) [PMID 12611891, 14681455, 16756485, 16828051, 24344204, 30030361]; NDUFS4 (IntAct/CORUM) [PMID 12611891, 14681455, 16756485, 16828051, 24344204, 30030361]; NDUFS5 (IntAct/CORUM) [PMID 12611891, 14681455, 15317750, 16756485, 16828051, 24344204 and 1 more]; NDUFS6 (IntAct/CORUM) [PMID 12611891, 14681455, 16756485, 16828051, 24344204, 30030361]; NDUFS7 (IntAct/CORUM) [PMID 12611891, 14681455, 16756485, 16828051, 24344204, 30030361]; NDUFS8 (IntAct/CORUM) [PMID 12611891, 14681455, 16756485, 16828051, 24344204, 30030361]; NDUFV1 (IntAct/CORUM) [PMID 12611891, 14681455, 16756485, 16828051, 24344204, 30030361]; NDUFV2 (IntAct/CORUM) [PMID 12611891, 14681455, 16756485, 16828051, 24344204, 30030361]; NDUFV3 (IntAct/CORUM) [PMID 12611891, 14681455, 16756485, 16828051, 24344204, 30030361].